Kinase: InsR (insulin receptor)
Organism: Homo sapiens
Source: KEA3, NetworKIN library
Content: substrates predicted by NetworKIN

Predicted substrates (82):
PTPRF, PIK3CD, GRB14, SLC2A4, INPP5D, IGF2R, STAT5A, VAV1, CBLC, CAV1, IRS4, PTPN12, PIK3R3, SYP, MAPK3, IGF2, NCK1, PRKCI, FASN, RACK1, PTPN1, BAIAP2, SOCS3, KIT, PIK3CB,
GRB10, PRKCD, IL4R, SORBS1, LEPR, CRK, SHC2, AKT1, MTOR, RPS6KB1, PIK3R1, STAT3, DNM1, SHC4, NOS3, DNM2, GHR, PIK3R2, PIK3C2A, KHDRBS1, CALR, SRC, DOK1, NCK2, IRS2,
PRKCZ, FABP4, TIAM1, PLEK, SYNCRIP, PDGFRB, SH2B2, SH2B3, NAMPT, SHC3, TBC1D4, PRKCA, CBLB, GOT2, INSR, STAT6, MAPK1, EGF, VAV3, GRB2, SOS1, STAT5B, INPPL1, GYS1, IRS1,
JAK2, ENPP1, BCAR1, ARHGEF7, CBL, PIK3CA, AKT2
